regulation of blood coagulation
Homo sapiens, Gene Ontology annotations

Any process that modulates the frequency, rate or extent of blood coagulation.

Identifier: GO:0030193
Parent terms: is a regulation of response to external stimulus; is a regulation of coagulation; is a regulation of wound healing; is a regulation of hemostasis
Regulates: regulates blood coagulation
Child terms with annotated genes: positive regulation of blood coagulation (26); negative regulation of blood coagulation (41); regulation of fibrinolysis (17); regulation of blood coagulation, common pathway (1)
Aspect: biological process
Evidence codes: IDA direct assay; IEA electronic annotation; IMP mutant phenotype; TAS traceable author statement

Genes annotated directly (9):
- CAV1 (caveolin 1): involved in, IMP PMID:17848177
- F2RL1 (F2R like trypsin receptor 1): involved in, IDA PMID:17848177
- SERPINC1 (serpin family C member 1): involved in, IEA
- HRG (histidine rich glycoprotein): involved in, IDA PMID:21304106; IDA PMID:6740558
- FOXA2 (forkhead box A2): involved in, IDA PMID:12911579
- GP1BA (glycoprotein Ib platelet subunit alpha): involved in, TAS PMID:12855810
- F2R (coagulation factor II thrombin receptor): involved in, IDA PMID:17848177
- EPHB2 (EPH receptor B2): involved in, IMP PMID:30213874
- F2 (coagulation factor II, thrombin): involved in, TAS PMID:12855810

Further genes annotated to more specific terms (55):
ENPP4, TMX1, NFE2L2, PLAU, ADTRP, ST3GAL4, PDGFA, FGG, F12, FAP, ALOX12, SERPINB2, CEACAM1, FGA, KLKB1, F11, APOH, TSPAN8, SH2B3, CD9, KNG1, PROC, TBXA2R, KRT1, VTN,
PRKCD, CD36, PLAT, NOS3, PLAUR, PRKG1, SERPINE2, APOE, ANO6, CPB2, SERPINF2, USF1, EDN1, C1QTNF1, THBS1, F7, PDGFB, F3, EMILIN1, ADAMTS18, EMILIN2, PLG, PRDX2, HPSE, THBD,
PDGFRA, PF4, SERPINE1, FGB, TFPI
